# GMEB1 human tf ARCHS4 coexpression

Organism: Homo sapiens
Source: Enrichr library ARCHS4 TFs Coexp
Set type: genes whose expression correlates most with the named gene across public RNA-seq samples
Resource: http://amp.pharm.mssm.edu/archs4

Genes (299):
AC005176.2, AC005281.1, AC012454.4, AC016712.1, AC025335.1, AC068044.1, AC073065.3, AC074019.2, AC110926.4, AC156455.2, ADAMTS4, ADAMTSL3, ADRA1A, AFG2A, AGO3, AL353898.1, AL354828.1, ALG14, AMD1P4, AP005901.1, AP006285.1, AP006285.2, AP1S3, AP4S1, ASB18,
ASZ1, ATP1A4, BCAS4, BCL2L14, BLOC1S3, BNIP3P28, C12orf43, C15orf40, C1orf167, C2CD3, C2orf81, C2orf92, C4orf36, C5AR2, CA5A, CABP4, CALHM1, CARD14, CASP16P, CCDC122, CCDC150, CCDC163, CCNB3P1, CD33, CEACAM22P,
CFAP97D1, CHAF1B, CHRNA7, CHST12, CHST6, CMB9-22P13.1, CNKSR3, CNR2, COX18, CPT1C, CRYBB2P1, CSF2RA, CTB-134H23.3, CTC-281F24.3, CTD-2521M24.4, CTD-2554C21.2, CYP20A1, CYP3A43, CYSLTR1, DISP2, DMAC2L, DOCK8-AS1, EFCAB11, EFCAB12, EXD1,
F2RL3, FAAP24, FAM131A, FAM221A, FBXL12, FBXL18, FBXL20, FBXO48, GABPB2, GEMIN6, GHR, GLB1L3, GRM6, GTF2IP7, HAP1, HCAR1, HELB, HERC2P5, HERC2P8, HINFP, HMGB1P39, HSP90AB7P, HYKK, HYPK, IL12RB1,
INPP5B, IZUMO2, KAT7, KB-1980E6.2, KCNG4, KCNJ5, KCNK6, KCTD19, KIF6, KIR3DX1, KPNA5, LCTL, LINC02210, LRIG2, LRMDA, LRRC37B, LRRC57, LRRC74B, LRTOMT, LYPD5, LYRM4, LYRM7, MANSC1, MCF2L2, MDM4,
MDS2, METTL2B, MORN3, MOV10L1, MPLKIP, MPV17L, MRI1, MRPS17, MRPS33, MTHFD2L, MTO1, MYCBPAP, NANOG, NIFKP4, NKAP, NME6, NMNAT1, NOCT, NOL9, NPFFR1, NUGGC, OLA1P2, OLA1P3, OPA3, OR10AA1P,
OR7D2, ORAI2, ORC4, ORC6, P2RX5-TAX1BP3, PABPC1P11, PCBD2, PCDHA9, PCDHB1, PCDHGA6, PCDHGA8, PDCD6IPP2, PDE4C, PGBD4, PHYHD1, PKD1L2, PKNOX1, PRR19, PSPN, PTGES3L, RAD51D, RASGRP3, RBM28, RILPL1, RNFT2,
RP1-296G17.3, RP11-1016B18.1, RP11-111M22.2, RP11-1348G14.1, RP11-15G8.1, RP11-229P13.2, RP11-231P20.2, RP11-286N22.8, RP11-2I17.1, RP11-307A17.2, RP11-331G2.6, RP11-339B9.1, RP11-34P1.1, RP11-3J10.7, RP11-473P24.2, RP11-483G21.3, RP11-51L5.5, RP11-551L14.4, RP11-570L14.1, RP11-586D19.1, RP11-617J18.1, RP11-77H9.1, RP4-701O16.5, RP5-1000K24.2, RPL29P25,
RPL5P8, RPP14, RPS6KA5, SCIMP, SENP7, SEPTIN14, SGK3, SH2D3A, SLC11A1, SLC25A45, SLC26A8, SLC35E3, SLC60A2, SLC68A1, SLFN12L, SPATA6L, SPC25, SPIRE2, SPMIP5, SPRYD4, SRGAP1, STAG3L2, TAF8, TATDN3, TBC1D32,
TBC1D8B, TBCCD1, TBX6, TCEANC2, TERB1, TLCD2, TM2D1, TMEM105, TMEM116, TMEM120B, TMEM192, TMEM213, TMEM266, TMPRSS11BNL, TOR1AIP2, TRIM73, TRMT10B, TSLIG3C, TSPAN10, TTF1, TVP23C, UNGP1, UPF2, USHBP1, USP8,
VENTXP4, WDR73, WDR93, WNT9B, XKR9, XPNPEP3, YIPF4, ZBTB25, ZBTB8A, ZBTB8B, ZC3H12D, ZCCHC8, ZFP14, ZKSCAN3, ZNF101, ZNF26, ZNF273, ZNF283, ZNF333, ZNF347, ZNF383, ZNF426, ZNF445, ZNF506, ZNF527,
ZNF556, ZNF562, ZNF665, ZNF674, ZNF675, ZNF7, ZNF70, ZNF713, ZNF714, ZNF716, ZNF726, ZNF766, ZNF774, ZNF785, ZNF788P, ZNF793, ZNF8, ZNF814, ZNF829, ZNF844, ZNF850, ZNF891, ZNF969P, ZNF99
